symphalangism affecting the phalanges of the hand
Homo sapiens, Harmonizome dataset HPO Gene-Disease Associations

Fusion of two or more phalangeal bones of the hand. (Human Phenotype Ontology, HP_0009773)

Link: http://compbio.charite.de/hpoweb/showterm?id=HP:0009773
Set type: phenotype
Association: gene-phenotype associations by mapping disease genes to disease phenotypes
Measurement: association by data aggregation

Genes (15):
- BMPR1B (bone morphogenetic protein receptor type 1B)
- CHRNG (cholinergic receptor nicotinic gamma subunit)
- FGF9 (fibroblast growth factor 9)
- FGFR2 (fibroblast growth factor receptor 2)
- GDF5 (growth differentiation factor 5)
- HOXD13 (homeobox D13)
- IHH (Indian hedgehog signaling molecule)
- MYH8 (myosin heavy chain 8)
- NOG (noggin)
- PTDSS1 (phosphatidylserine synthase 1)
- ROR2 (ROR family WNT receptor 2)
- SLC26A2 (solute carrier family 26 member 2)
- TFAP2B (transcription factor AP-2 beta)
- TPM2 (tropomyosin 2)
- WNT7A (Wnt family member 7A)
